Organism: Homo sapiens
Source: Gene Ontology annotations
Aspect: biological process
Evidence codes: IDA direct assay; IMP mutant phenotype; ISS sequence or structural similarity; NAS non-traceable author statement; TAS traceable author statement

Genes annotated directly (43):
- GCGR (glucagon receptor): involved in, TAS PMID:7773293
- ADRB3 (adrenoceptor beta 3): involved in, TAS PMID:2570461
- GBE1 (1,4-alpha-glucan branching enzyme 1): involved in, TAS PMID:8613547
- COX4I1 (cytochrome c oxidase subunit 4I1): involved in, TAS PMID:2157630
- ATP5F1B (ATP synthase F1 subunit beta): involved in, NAS PMID:2870059
- ACOX1 (acyl-CoA oxidase 1): involved in, IMP PMID:7876265
- COX6C (cytochrome c oxidase subunit 6C): involved in, TAS PMID:2849755
- DLST (dihydrolipoamide S-succinyltransferase): involved in, TAS PMID:8009371
- FDXR (ferredoxin reductase): involved in, TAS PMID:2845396
- COX6A1 (cytochrome c oxidase subunit 6A1): involved in, TAS PMID:2549515
- PPP1R2 (protein phosphatase 1 regulatory inhibitor subunit 2): involved in, TAS PMID:9126490
- XYLB (xylulokinase): involved in, TAS PMID:9763671
- ASIP (agouti signaling protein): involved in, TAS PMID:7937887
- COX7C (cytochrome c oxidase subunit 7C): involved in, TAS PMID:2155413
- ADIPOQ (adiponectin, C1Q and collagen domain containing): involved in, TAS PMID:10095105
- ACO2 (aconitase 2): involved in, TAS PMID:9630632
- PHKB (phosphorylase kinase regulatory subunit beta): involved in, TAS PMID:9402963
- PDX1 (pancreatic and duodenal homeobox 1): involved in, TAS PMID:8954967
- AVPR1A (arginine vasopressin receptor 1A): involved in, TAS PMID:8106369
- PHKA1 (phosphorylase kinase regulatory subunit alpha 1): involved in, TAS PMID:7874115
- THTPA (thiamine triphosphatase): involved in, NAS PMID:11827967
- FECH (ferrochelatase): involved in, TAS PMID:1729699
- AVP (arginine vasopressin): involved in, TAS PMID:1740104
- MCHR1 (melanin concentrating hormone receptor 1): involved in, TAS PMID:10421367
- CROT (carnitine O-octanoyltransferase): involved in, IDA PMID:10486279
- PHKG2 (phosphorylase kinase catalytic subunit gamma 2): involved in, TAS PMID:8896567
- COX4I2 (cytochrome c oxidase subunit 4I2): involved in, NAS PMID:11311561
- GIPR (gastric inhibitory polypeptide receptor): involved in, TAS PMID:7556958
- COX6A2 (cytochrome c oxidase subunit 6A2): involved in, TAS PMID:9284905
- DHTKD1 (dehydrogenase E1 and transketolase domain containing 1): involved in, IMP PMID:23141294
- ATP5IF1 (ATP synthase inhibitory factor subunit 1): involved in, TAS PMID:10664857
- UQCR11 (ubiquinol-cytochrome c reductase, complex III subunit XI): involved in, TAS PMID:9161705
- CEBPA (CCAAT enhancer binding protein alpha): involved in, TAS PMID:8643605
- GNPDA1 (glucosamine-6-phosphate deaminase 1): involved in, IMP PMID:9438414
- POMC (proopiomelanocortin): involved in, IMP PMID:9620771
- PHKA2 (phosphorylase kinase regulatory subunit alpha 2): involved in, TAS PMID:7549948
- GCSH (glycine cleavage system protein H): involved in, TAS PMID:36190515
- ENPP1 (ectonucleotide pyrophosphatase/phosphodiesterase 1): involved in, IDA PMID:12746903
- SLC25A4 (solute carrier family 25 member 4): involved in, TAS PMID:2823266
- PPARD (peroxisome proliferator activated receptor delta): involved in, TAS PMID:1333051
- COX8A (cytochrome c oxidase subunit 8A): involved in, TAS PMID:2543673
- OGDH (oxoglutarate dehydrogenase): involved in, ISS
- COX7A1 (cytochrome c oxidase subunit 7A1): involved in, TAS PMID:9344674

Further genes annotated to more specific terms (260):
MTFR1L PDHA1 COX7B2 SDHB PPARGC1A UGP2 SIRT3 NDUFC2-KCTD14 NDUFS4 ATP5PO NHLRC1 SDHAF2 MT-ND2 SUCLA2 H6PD MT-ND5 ALDOC MT-CO2 NDUFS5 PFKFB2 PDIA5 NDOR1 MTLN PGM2 UQCRH
C2orf69 FDX1 LDHA TPI1 UQCRQ ACO1 ENO4 UQCRFS1P1 MIMS2 RPE PGD WIPI2 UCN TALDO1 MT-ND4 MT-ND6 SDHD DLAT NDUFA5 NDUFB3 ENO1 WIPI1 NDUFA11 AIFM2 ACACB
ATG2B ETFB HK1 PFKP NDUFAF1 NR4A3 NDUFA9 MT-ATP8 AGL MT-CO1 GPI ATP5MG RBKS UQCC3 NDUFB8 CHCHD5 NDUFA12 NDUFA3 CYB561 UQCRB MT-ND1 CYCS PID1 STBD1 SDHA
FOXK1 ALDH1L1 PKM NDUFS1 PLEC NDUFA2 NDUFV2 ETFDH POR NDUFB7 NDUFB9 NDUFS6 PYGB PRKAG2 TKT MRAP2 ATP5PF COX6B1 ATP5F1D NIT2 PDHA2 BPGM GFPT1 OGDHL UQCRC2
BLOC1S1 HK2 RPIA ENOX2 PKLR FDX2 LDHC FH NDUFA8 SHPK GABARAPL1 PFKL COX6B2 COX7A2 ACADM ETFA OXA1L PGAM4 ATG2A NR1D1 DHRS2 GFPT2 PGM1 NDUFS3 GSK3B
MT-ND3 WDR93 PER2 NDUFB2 UQCRFS1 PHKG1 SDHC IDH1 VPS54 PRPS2 PFKFB3 MFN2 COX8C LEPR PYGL DLD UCP2 WDR45B NDUFV1 ATP5ME L2HGDH MT-CYB ENO3 NDUFC2 COX7B
COX7A2P2 GAA NDUFB1 NDUFAB1 STOML2 GAPDH NDUFS2 COX5A GCK NDUFB11 ALDOA COX7A2L NDUFB10 PDHB ALDH1L2 GYG1 IDH2 WDR45 UQCR10 NDUFA7 UQCRHL NNT IDH3A KGD4 COQ10A
ADSL SLC25A14 GYS1 G6PC1 ATP5F1C NDUFB4 SUCLG1 PFKFB4 LYRM7 MTFR1 ATP5MGL PGK1 PFKM NDUFC1 PINK1 PGAM1 ADPGK PDHX IDH3G SLC25A51 SURF1 LDHAL6B PFKFB1 MT-CO3 UQCRC1
PGLS LDHAL6A SDHAF4 EPM2A PGK2 ENO2 MT-ATP6 CYC1 MT-ND4L HKDC1 MDH1B NDUFB6 MDH1 CSKMT ATP5F1E PYGM ATP5F1EP2 GYS2 LDHB G6PD NDUFS8 HCCS IDH3B SLC25A13 HK3
GYG2 NDUFB5 NDUFS7 RPEL1 MDH2 FOXK2 DERA ACADVL ATP5F1A ACSM1 MTFR2 ATG3 COX5B DGUOK NDUFA1 ADGRF5 ATG12 NDUFA10 SUCLG2 NDUFV3 RB1CC1 CS ALDOB PPP1R3C GAPDHS
ATP5PB COQ10B LEP PGAM2 NDUFA13 ATP5PD AKR1E2 ATP5MF COXFA4 NDUFA6

GO term: generation of precursor metabolites and energy
The chemical reactions and pathways resulting in the formation of precursor metabolites, substances from which energy is derived, and any process involved in the liberation of energy from these substances.
Identifier: GO:0006091
Parent terms: is a metabolic process
Child terms with annotated genes: glycolytic process (37); NADPH regeneration (19); pentose-phosphate shunt, non-oxidative branch (6); energy derivation by oxidation of organic compounds (253); electron transport chain (104)
